# Tamoxifen Induced Endometrial Cancer

Organism: Homo sapiens
Source: Enrichr library Elsevier Pathway Collection
Set type: genes taking part in a curated pathway
Resource: http://www.transgene.ru/disease-pathways/

Genes (16):
- MYC (MYC proto-oncogene, bHLH transcription factor)
- GAB1 (GRB2 associated binding protein 1)
- PELP1 (proline, glutamate and leucine rich protein 1)
- FOXO3 (forkhead box O3)
- CASP9 (caspase 9)
- EGF (epidermal growth factor)
- PTEN (phosphatase and tensin homolog)
- BAD (BCL2 associated agonist of cell death)
- AKT1 (AKT serine/threonine kinase 1)
- ILK (integrin linked kinase)
- ESR1 (estrogen receptor 1)
- GRB2 (growth factor receptor bound protein 2)
- EGFR (epidermal growth factor receptor)
- PDPK1 (3-phosphoinositide dependent protein kinase 1)
- TP53 (tumor protein p53)
- CCND1 (cyclin D1)
